# positive regulation of male gonad development (GO:2000020)

Organism: Rattus norvegicus
Source: miEAA, GO Annotations indirect mature

microRNAs (1):
- rno-miR-101a-3p
